Axenfeld-Rieger syndrome
Homo sapiens, DISEASES (Jensen lab), knowledge channel; confidence from 1 to 5

An eye disease characterized by anterior segment ocular dysgenesis in addition to systemic abnormalities such as dental, cardiac, craniofacial, and abdominal wall defects.

Identifier: DOID:14686
Synonyms: Axenfeld anomaly; Axenfeld-Rieger anomaly; Axenfeld-Rieger anomaly with or without cardiac defects and/or sensorineural hearing loss; Axenfeld syndrome; iridogoniodysgenesis with somatic anomalies; RGS - Rieger syndrome
Parent terms: is a autosomal dominant disease; is a syndrome; is a Eye Abnormalities

Genes annotated directly (2):
- PITX2 (paired like homeodomain 2): confidence 5, MedlinePlus
- FOXC1 (forkhead box C1): confidence 5, MedlinePlus
